Organism: Gallus gallus
Source: Gene Ontology annotations
Aspect: biological process
Evidence codes: IEA electronic annotation

Genes annotated directly: involved in, IEA (5):
- PPP2CA (protein phosphatase 2 catalytic subunit alpha)
- FOXN1 (forkhead box N1)
- LGALS2 (galectin 2)
- NCKAP1L (NCK associated protein 1 like)
- FADD (Fas associated via death domain)

Further genes annotated to more specific terms (2):
FAS SIVA1

GO term: T cell homeostasis
The process of regulating the proliferation and elimination of T cells such that the total number of T cells within a whole or part of an organism is stable over time in the absence of an outside stimulus.
Identifier: GO:0043029
Synonyms: T lymphocyte homeostasis; T-cell homeostasis; T-lymphocyte homeostasis
Parent terms: is a lymphocyte homeostasis
Child terms with annotated genes: activation-induced cell death of T cells (2)
